# sucrose:proton symporter activity

Organism: Danio rerio
Source: Gene Ontology annotations
Aspect: molecular function
Evidence codes: IBA biological aspect of ancestor

Enables the transfer of a solute or solutes from one side of a membrane to the other according to the reaction: sucrose(out) + H+(out) = sucrose(in) + H+(in).

Genes annotated directly (1):
- slc45a4b (solute carrier family 45 member 4b): enables, IBA

Identifier: GO:0008506
Synonyms: sucrose:hydrogen symporter activity
Parent terms: is a carbohydrate:proton symporter activity; is a sucrose:monoatomic cation symporter activity
